DG(18:1n7/0:0/18:1n7)
Homo sapiens, Harmonizome dataset HMDB Metabolites of Enzymes

Link: http://www.hmdb.ca/metabolites/HMDB56177
Set type: metabolite
Association: protein-metabolite associations by manual literature curation
Measurement: association by literature curation

Genes (108):
GMIP, DGKD, PLCH1, PRKCG, PGS1, AWAT2, DGKA, PLCB2, TRPC6, AGK, PRKCZ, LIPF, KSR1, DGKB, PNPLA2, RAF1, PRKD1, RASGRP4, MYO9B, TRPC3, PNLIPRP2, PLCD4, RAPGEF2, PRKCB, DGKG,
VAV2, UNC13B, DAGLB, RASSF1, PRKCI, MOGAT2, SLC27A1, MOGAT3, CDS2, ARHGAP29, CEL, GAL3ST1, PITPNM1, KSR2, PNLIP, PRKCE, TNS2, LIPE, DGKK, PRKCH, SGMS2, PLPP1, LIPG, PLCZ1, CDIPT,
STAC3, PRKCQ, PNLIPRP3, TRPC7, ROCK1, PLPP2, PLCB1, PLEKHM1, DGKE, PLCD1, CDC42BPG, PLCG1, PRKCD, PLCB3, ARHGEF2, PLCB4, PNPLA4, DAGLA, DGAT2L6, DGKI, AKAP13, DEF8, CDC42BPA, CDS1, CIT,
LIPC, ARHGEF28, DGAT2, ROCK2, PNPLA3, DGAT1, ARAF, ARHGAP45, MOGAT1, PRKCA, PLCD3, PLEKHM3, DGKQ, PLCH2, SGMS1, PRKD2, PCYT1A, VAV3, PRKD3, PLCG2, PLCE1, PNLIPRP1, UNC13C, CHPT1, LPL,
RASGRP2, AWAT1, BRAF, UNC13A, CDC42BPB, DGKH, RASGRP1, PLPP3
